Organism: Mus musculus
Source: miEAA, GO Annotations indirect mature

microRNAs (3):
mmu-miR-124-3p mmu-miR-141-3p mmu-miR-200a-3p

microRNA set: interneuron axon guidance (GO:0097376)
